# meiotic spindle organization (GO:0000212)

Organism: Drosophila melanogaster
Source: FlyEnrichr library GO Biological Process GeneRIF Predicted zscore
Set type: genes predicted for the term from their co-expression with genes already linked to it

Genes (34):
- Myb (Myb oncogene-like)
- Spc105R (Spc105-related)
- hyd (hyperplastic discs)
- mei-41 (meiotic 41)
- Nup98-96 (Nucleoporin 98-96kD)
- Map205 (Microtubule-associated protein 205)
- cmet (CENP-meta)
- Iswi (Imitation SWI)
- Pi3K68D (Phosphatidylinositol 3-kinase 68D)
- BubR1 (Bub1-related kinase)
- snama (something that sticks like glue)
- sti (sticky)
- Ino80 (INO80 complex subunit)
- Cep135 (Centrosomal protein 135kDa)
- Ube3a (Ubiquitin protein ligase E3A)
- Smurf (SMAD specific E3 ubiquitin protein ligase)
- XNP (XNP)
- Cap-D2 (CAP-D2 condensin subunit)
- cnk (connector enhancer of ksr)
- Ge-1 (Ge-1)
- pav (pavarotti)
- Pak3 (Pak3)
- trr (trithorax-related)
- Bub1 (Bub1 kinase)
- Dcr-1 (Dicer-1)
- nesd (nessun dorma)
- Sym (Symplekin)
- kto (kohtalo)
- cnn (centrosomin)
- scny (scrawny)
- rod (rough deal)
- ana1 (anastral spindle 1)
- emb (embargoed)
- pds5 (precocious dissociation of sisters 5)
